TBXT
Homo sapiens, Harmonizome dataset JASPAR Predicted Human Transcription Factor Targets 2025

Link: https://ncbi.nlm.nih.gov/gene/6862
Set type: transcription factor
Association: target gene-transcription factor associations predicted using known transcription factor binding site motifs
Measurement: association by computational motif search

Genes (2500):
RUNDC3B, PRR20E, SLC39A13-AS1, IGLON5, BPY2B, BPY2, OPN1MW3, ZP4, H4C15, PRAMEF9, CD177, CENPS-CORT, BUB1B-PAK6, RPS6KA2, KLK6, CSF2RA, SLC25A45, WFDC1, PLS1, LY9, XDH, GRAMD2B, CRIPTO3, OR2T5, CIBAR1,
H3C7, IL3RA, ELOVL1, OR2C1, ZSCAN25, ZNF679, PLPPR2, AMTN, PMPCB, NAPSA, CSRNP3, SMG8, MPZ, OR5C1, C5AR1, POLR3GL, ANKRD34A, TRIM13, OR4F17, CYB5A, RNF7, APOC2, YEATS2, LEPROT, ANXA8L1,
TRMT9B, SDF4, ZNF324B, SLPI, RAD51D, FNDC8, NLRP12, NUDT19, GPHRA, PTPRH, TFDP1, GZMK, RPS13, LINC02762, DCUN1D1, TEX36, CDC42EP5, ARPC4-TTLL3, BPY2C, ADM2, GAD1, LSMEM1, LILRA2, NUCB1, XRCC3,
CCDC7, NDST4, FAM222A, PISD, HSP90AB1, CPA2, CDH19, RGS1, SLC35G6, TRAF3IP3, TMEM39B, PPP3R1, ZNF835, MRTFB, ZMYND11, IL17D, GSTP1, SSH1, RHBDD2, WDR13, DLL3, TP63, KRABD2, DNAJB7, CTTNBP2,
PAFAH2, LRRC72, EHBP1, FANCG, GDA, ABHD12B, PRAMEF4, H2BC4, TMEM222, CLCN1, CBR3, SLC38A1, MIURF, NCCRP1, CCZ1B, SPDYE16, ST3GAL5, AGAP4, ENTHD1, NFILZ, DDX18, TRIM26, NINJ2, DNAJB13, UGT1A6,
ZNF750, SLC27A4, FUT1, FGF21, EHF, GOLGA8S, GOLGA8F, HLA-DQA1, CYB5R5, SARS1, LRRC53, PTPN2, EXOSC8, DNLZ, PRAMEF26, ZNF736, ADAMTS13, CYLC1, CAV2, KLHDC10, KCNH8, SLC25A15, ANKS1A, TAF11, RGS18,
ZNF532, WDR64, HLA-DRA, MAL2, OTULIN-DT, CCDC171, PHKG2, MEIG1, ATP7A, PGK1, EEF1A1, PGA3, CHURC1-FNTB, NRBF2, TIRAP, CHURC1, ANKRD42-DT, OR52B2, CRYBG2, SP8, ARL9, SLC22A13, IFNAR2, CRNN, DOC2A,
TMEM150B, GAGE12B, IKZF4, SPMIP10, ADGRG4, SLCO1B1, OR5AK2, OR52E5, PDLIM2, TCF21, RPS4Y2, EGF, LIPM, WDR48, STX19, TINAG, GPR52, DCAF6, XRCC5, TEKTIP1, SLC50A1, FAM186B, USB1, MAP4K5, OR10G3,
LIMCH1, SFXN1, FAM3B, PDE4C, TMPRSS6, GCC2, PPP4R3B, GPR160, OR2D3, SLCO1B3, NDUFC2, OR2B6, AKR1B10, CCDC80, ZNF37A, KLHL9, TOX4, CPA5, ZCCHC7, PSMA4, GFRA2, SLC9A4, BEST2, CD200R1, RBAK-RBAKDN,
OR2A7, SPDYE8, SPEM2, GSTO1, SYTL5, GLRX2, CARNS1, MDFIC2, APBA2, OR5B17, OR2AK2, TVP23C-CDRT4, LGALS3, DDX17, DYNAP, UGT1A5, TIMM10B, ARFIP2, GPR142, FBXO38, PMEPA1, PRSS23, SCP2D1, REG3G, PCDHA6,
RLN3, GAPT, VWC2L, SUFU, B3GNT5, NPPC, B4GALNT2, ATP5PO, TRANK1, VWF, HLA-A, OR5T3, LYST, OR51I1, TNFAIP1, IFT20, MLANA, MAP3K4, COL6A5, AKAP14, CASS4, GALC, CRLF2, PFKFB1, WNT8A,
LRRC37A3, UBB, APLP1, NHLH2, OR51A2, ZNF547, HHLA1, KLRF1, NDUFB6, OR10A3, IL19, TBCA, LACTB, DAZL, TNP1, CD84, FAM236A, RNASE6, NMRK2, PLB1, MALRD1, MROH7, PCDHB11, ACR, WFDC11,
FSCN3, GNAT2, CLCF1, PTGES2, HEXA, TDRD6, FSIP1, SGPL1, TMEM204, LGALS14, P2RY13, DDHD2, ORM2, ACBD7, ZFYVE16, GALNT18, AGXT2, VAPB, SIRPD, SMPDL3A, OR2D2, INPP4A, TSPAN32, RNASE8, MMAB,
NPC1L1, SLFN14, SH2D1A, HSD17B4, AOX1, SMIM39, NTNG2, TMEM123, GBP6, LIMS1, OR51G1, SDHAF4, HYPK, KLRK1, ZNF479, NANOS2, SPDYE18, IGFLR1, ISG20, PLEKHG4, PSD4, OR2T33, PIAS2, ALPP, HTR3E,
GUCY2F, IMMP1L, VCAN, PALMD, MS4A5, MOB4, OR10P1, CHMP4B, CLDN22, GP9, LCE3C, JADE2, IL36B, LILRA1, UPP1, GPR162, ASS1, SPATA31A6, COLEC11, FTO, AMPD3, CHIT1, SEMA3A, NFE2, COPZ1,
OSBP, GOLGA7, ZNG1B, OR4K1, FAM156A, ZNF222, FYB1, GOLIM4, GXYLT2, P2RY8, MYRFL, TMEM225B, CHP2, PECR, CCDC148, PKP4, RNF141, RAPGEFL1, ARSH, ABI3BP, OR8B4, SCAPER, OR5D3, SLAMF9, CFAP161,
ADCY7, NYAP2, CCL27, AZIN2, SWAP70, LGALS3BP, IGSF1, NFKBIZ, MRPL13, DDR2, WDTC1, PROC, PADI1, NLRP8, CAPN9, ARL11, SLC39A7, UGT1A3, OPN3, PCSK6, SERF1A, SERF1B, C8A, PCDHB16, CEACAM21,
CCR8, TBC1D31, RNASE3, MAVS, DHX34, CAGE1, LRRC37A2, FREY1, CT45A1, LMBR1, OR4C5, INSRR, CD5, OR2B3, UHMK1, GPATCH2, RHOH, ZNF782, ASPN, HOOK2, KIF6, NLRP3, TAS2R42, RGPD1, MXI1,
OR2L3, PHC1, SPATA31A1, SPATA31A7, SPATA31A5, SLC27A3, PKD1L2, PSMA3, DCUN1D4, ANKUB1, CYCS, KLRF2, DIPK1B, MS4A15, PRDM9, OR14L1, GSTA2, PDZD2, OR13H1, FTSJ3, TGM6, BNIP3L, OR52N1, QTRT2, KRT15,
OR2AE1, ABRAXAS2, FAM236C, GADD45B, TARP, ARHGEF15, CCR6, GCNT4, ZNF12, MAN2B1, WDR83, GCLC, MYF6, ATP6V1F, LRTM3, PRAMEF11, PRAMEF6, FAM20C, GTF2H2C, NOAZFP, TMED4, KLK8, FAM47B, LIN37, LRRC17,
IYD, PODXL, VAMP7, FOXG1, SCARF1, ADAM20, DCLRE1C, LCE3D, PIK3C2G, SELENOH, FATE1, PNOC, MOGAT3, RPIA, EIF2AK3, OR4C13, ATP13A5, AAK1, PCDHGC5, SLC7A11, BFSP2, SH3D19, IFNGR1, NBDY, CDH6,
ATP6V1G3, SPATS1, ARRB2, APCDD1L, FAM25G, NIM1K, OR11H6, RAB10, EPAS1, SERP1, SELENOT, OR14J1, SCGB2B2, IL2, ZNF213, OR5B21, OOSP1, CALCOCO1, CCN4, SAA2, NGFR, PGAP1, CD101, SGPP2, ZSCAN16,
NKTR, SLC34A2, GP6, CHLSN, SLC6A13, KLK12, FCGRT, PNKD, NDUFA9, AKAP3, IZUMO1, MYADM, OR2A4, CAMLG, KLRG1, PTCD1, ATP5MF, ATP5MF-PTCD1, NAT8, RPP30, EPB41L1, PFDN4, VSIG1, LGALS16, VTI1A,
ZDHHC6, CATSPERT, MRGPRX1, GOSR2, PGLYRP1, RPS27, ERCC5, PLCL2, SLAMF8, PABIR1, MBD3L2B, IL1B, KRT39, AFF3, ZFAND6, ERI1, XRCC2, SERPINB1, DYNLT5, MDN1, FMO4, FYRD1, SCAND3, KRT25, MRPS9,
MT1A, MYOM2, AGA-DT, SNX12, MFSD1, KDM4C, PLA2G4B, ZMYND12, PPCS, ANKLE1, STXBP3, NCOR1, WFDC2, ADGRE1, ATP1A4, OR9G4, CES3, MECR, H2AC4, BRINP2, CD74, CFAP126, PPP3CA, SCN11A, CEBPG,
TSSK4, PRAMEF33, KCNJ6, MKNK2, APOBR, HIGD2A, TSHZ1, EXO5, RTF1, OR52E2, CT45A8, EIF3C, GPR35, KCTD16, YIPF5, HMBOX1, INTS9, RIMBP2, ZNF2, OR10T2, CDC123, MAP2K6, ICE1, KRTAP20-4, CDK7,
ALOXE3, MAP3K19, PM20D1, LANCL1, GNG10, ARRDC5, CRYGD, RNGTT, DAPP1, MAGEA10, ASPM, TAF10, PLSCR5, PRKCA, IL36RN, CNTN2, MCCC2, ALDH3B1, SIM2, PRKAB2, PPP1R2B, ZC3H12B, ZC4H2, DHDDS, SPATA32,
PHGDH, TSPY10, RTL9, VSIG8, LMOD3, SCYGR4, CARNMT1, KLK10, KRT26, PILRA, PRAMEF17, TEX13D, CCAR1, MED30, EMSY, PCDH15, CTSF, SART1, NIBAN2, BPIFB4, OR8B8, KLK11, STATH, LRRC18, BTBD9,
CASQ2, SCOC, SLC51B, KCNG2, ERGIC2, IGFL4, FLII, FAM170B, DEFB107A, CCL14, DCBLD1, SNX31, PRSS2, TGFBRAP1, TMEM174, FBXO7, SLC38A9, STX7, ARPIN-AP3S2, AREG, SGK3, SASS6, TRMT13, MADD, CFH,
PCMTD2, MCHR1, ALG14, CCR2, SLC23A1, SHQ1, MARCHF6, ANKRD37, LBHD2, GFM1, TADA3, DNASE2B, MROH2A, CC2D1A, CROCC, NPIPB12, SPNS1, ZFYVE21, CAPN8, OGFR, ESM1, CEP20, RXRB, ZNF33B, GPR137,
BPIFB2, TBX20, CNGA3, FGF12, OLFM4, PRDX4, FDXACB1, SPINK8, TEX13C, CBY1, OPRD1, TNFRSF9, IFNL2, LEKR1, SPTLC1, KRT27, PDE6G, LIAT1, ITIH2, BDNF, TMEM63C, EIF5, DNAJB8, ATP13A2, POLR3A,
JCHAIN, DUSP29, SRFBP1, OR10AD1, HAL, AADACL4, RAB39B, OR51E1, LYG1, TRPC1, OR4D1, FAIM, SEMA4C, PERM1, ARID3C, PSG4, CLDN12, IL15, PRR13, TMPO, ANGPTL1, RPRD2, SPICP3, TRAPPC2L, PAX2,
ZNF492, MOGAT1, CFAP44, VPS54, HPGD, DNAAF4, ASB17, APOC3, CARD8, HHLA2, NOL6, NPM1, TLCD1, MEIS1, SSBP3, SLC4A9, PMEL, HPSE, RPS15, RNASE11, ZKSCAN3, LYAR, ZBTB49, LPCAT2, NACAD,
CORIN, GFAP, PTPN4, PAPPA2, ADAM22, RAB19, FITM1, SMAD1, PKD1L1, EPX, CLEC1B, FOLR2, KRTAP12-4, SEC14L3, TRIM74, SPATA45, NODAL, TMEM161B, SND1, ACTL10, FCRLB, NHP2, IL27, TRIM2, OR5H14,
RAPGEF3, SHMT2, TMEM45A, NEUROD2, CLEC3A, APOL3, ANTXRL, SCHIP1, COL5A2, CFAP77, ARHGEF28, OR9H1, NACA, SLC30A5, HEATR9, HNRNPC, LDHAL6A, PITPNC1, CHCHD10, PDPK1, PPP1R8, TMEM91, OR10H3, SWI5, SPADH,
RASSF3, SH3GLB1, RNF180, CYP4Z1, IRF8, CDR2, CIDEC, RFXAP, CEL, AHNAK, ZNF22, MTF2, RFFL, GPNMB, ZNF30, HDAC1, LCE1D, OR5W2, MOBP, TMPRSS2, PPP1R14D, SYT15, HESX1, ERGIC1, CHORDC1,
KRABD3, DET1, PNLDC1, NNT, CTSL, LY6G6F, TRIP12, KCTD6, NDUFB7, HMOX1, BLTP3A, RNF125, OR4C46, ORC5, ADAM17, UBL4B, B3GNT2, PIK3C3, BCAS2, PLEKHF2, TOR3A, CLEC12B, ATG9B, CDIN1, SLC9A7,
CYP4F2, TTF2, ATP8A1, ZNF331, TMEM102, GNRH1, ARMH2, MEPE, GALP, TRIML1, DMBT1, MT1E, LUZP4, MB, LHFPL2, TMEM37, TLR1, TLR6, TCP11X1, LDHA, SUOX, NUFIP1, GPALPP1, MS4A1, ARMC1,
GOLGA6L4, DNAI7, NUTM2G, PPAN-P2RY11, EVI2B, ZNF181, FBN2, NGEF, PSG6, NEUROD6, CLDN5, ABHD18, IFT140, RBM4B, KRTAP9-9, DDX60, TRIM49, NEIL1, ABHD5, ALKBH8, SAYSD1, OR1J4, OR8J3, TNFAIP8, ARRB1,
TGFBR2, RSL24D1, MMP12, PCNT, TBC1D3G, LEPROTL1, MUC17, ATOSA, ZNF776, SERPINI1, PDCD10, CMC2, SPDYE21, CPHXL, PPP4C, ITIH5, RAB5C, RIMS1, NLGN3, KRT6C, ARMCX5, RBM20, BCAN, OR6V1, TRAK2,
FUBP3, PAGE4, DEFB110, DDX59-AS1, HPR, CIROZ, TNXB, SCARB2, FEZ2, ROPN1B, ARAP1, TBC1D3E, DQX1, TOPAZ1, ACER3, ZNF23, TMEM71, ECRG4, CARHSP1, PPM1E, PSMD14, SPOCD1, EDRF1, OR13C5, PCGF5,
GKAP1, ZNF397, MRNIP, MLPH, COL19A1, GMEB2, RNF112, NPR1, GSDMB, RMND5B, ACOD1, PLVAP, SMKR1, SULF2, PCGF3, IMPDH2, POLI, CRYGC, APOA4, PRSS38, OSCP1, CD86, IL17F, TMEM186, SEC23B,
GIMAP6, CD82, PSMD2, OR51F1, IZUMO2, E2F4, SELL, ZNF530, APEX2, DLST, SLC35E3, PCNX4, HGD, RPS5, SERPINB7, POLD4, ADPRHL1, TMCO2, CEP152, MAPK8, DERL1, RPL11, DNAJC6, FRMD7, HOXA6,
FAM124A, GOLGA1, KCNA2, KLHL32, TYRP1, CCDC14, THAP6, CCNY, MFNG, PCDHGA10, GPD1, TRPM1, IL32, DEFB131B, ANKRD39, ANKRD23, TTC22, HVCN1, SPATA19, TAB3, NR5A2, UBE2B, CDKL3, PGBD2, SPINK7,
LRRTM4, SAMD9, INTS15, KCNK4, TCHHL1, MS4A6E, SOAT1, PCDHGA9, WDR49, ZNF160, HROB, GABRR3, PCDHGA7, MRPS21, TYK2, SIGLEC9, MSL3, STING1, GLYATL2, CATSPER2, ROBO2, PPP1R10, NAIP, TMEM176B, SLN,
GOLGA6L9, EED, RNASE12, UPK1A, GNG14, OR4B1, VHLL, FAM151A, HMGCL, MAN1C1, ACKR5, TLE4, TRNP1, PRELID3A, THADA, PHLPP2, PIMREG, REXO2, RCC1, DGUOK, EXOC3L4, WDR43, MAPK6, TBC1D3, TBC1D3B,
OR8A1, ASB18, ABCB1, GNG8, ZNF883, FAM229B, TYROBP, BSCL2, LRRC32, DEFB103A, GRAMD1B, PRXL2A, IQCF5, HOXC11, DRC2, ARHGAP11B, DCT, CPA6, ELP5, HSPBP1, ATP7B, ALG11, SRGAP1, RNF17, UBE3C,
PTPRU, PACSIN1, ADAM29, BMP2, SLC17A8, ZNF589, TBC1D8B, SOAT2, RBM10, IL17B, CELA2B, OXNAD1, PPT1, MAPRE2, OR4A15, PLXNB1, ELP4, SLIT3, PCDHB7, CCNT2, RPS6KA5, DGLUCY, CATSPER1, PLN, DPEP1,
LIPG, ELF5, VGLL1, SFT2D3, PLEKHG4B, ZNF565, NEO1, PBX1, CCDC50, UBA7, KRTAP13-4, KDM2B, CES1, FAM32A, NUP85, CCIN, MCOLN2, SLC25A33, HSPB1, ZNF404, CA7, PHLDA1, TTLL2, IFIT5, ADGRG7,
TMEM33, KSR2, TBC1D3I, GLRX3, F11R, ZNF763, CDC14A, METTL14, LYRM9, OR52E1, TAF6L, SDHB, AEN, SPATA17, TTC5, OR9Q2, FFAR3, MSANTD3-TMEFF1, S1PR1, DAW1, CDHR2, OR4F29, OR4F21, OR4F16, CUL1,
PNPT1, GUCA2B, CFI, PRDX5, GPR151, RUSC1, XAGE1A, GLYAT, NVL, TMEM272, SLC8A1, ZNF236, CCL15, RPL21, SEL1L, IZUMO3, FAM209A, CFTR, ASPSCR1, STX3, HPX, ZNF101, ZNF177, CRBN, CHD8,
PRSS58, PRRG1, MCTS1, NRXN1, FPGS, SPINK1, TMEM117, TCEAL6, RIN1, HBB, TOMM20L, DEFB118, IL11RA, ST3GAL4, CD248, SSH3, CPT1C, KRTAP26-1, DMAC2, GALNT3, PCDHB9, EGLN2, SLC6A7, ASB8, RSPRY1,
PSME3IP1, ATG3, MS4A10, HPCAL1, PKN3, TUBB8, LMNB2, ZC3H12D, TAC4, SLC18A2, CYP2A6, MTX2, DENND3, KRT6A, MYL2, KLRC1, FAM184A, DNAAF3, NPAS1, IL4, ENPP4, PRSS51, BBOX1, SGCG, SMCR8,
TOP3A, KCNJ15, SLC15A2, GPAT4, RPH3A, GOLGA6L7, CD33, OR2B2, LCE2B, DEFB112, KRTAP5-2, LYSMD2, TMOD2, OGT, LACTBL1, DNAJA4, BEND2, MTCH2, CASP14, SEM1, POLN, HAUS3, NXPE1, SLC22A25, GGACT,
TAS2R46, WFDC9, GPR32, GPKOW, RNASE7, BANK1, OSBPL6, HERPUD1, NPHP1, HRH2, NELL2, FGD5, SLC24A4, TM4SF19, VIT, PTX3, NIBAN3, CPLX3, GNG11, AKAP4, PRDM13, NEK5, FA2H, CWC27, ACSM2A,
SELE, TAF8, CCND3, TGM3, PAICS, WBP4, ELOF1, TPH1, IQGAP2, LYPD8, COQ10B, APEH, DNASE1L2, TSC1, MAGEA8, CYP2C18, LIMS3, TRUB1, DYNLL1, SPPL2B, LSM7, PACS2, SPAG16, RDH12, SLC39A13,
CSE1L, NME5, PRM2, FAM89B, MRPS35, TEX44, KLF17, TMEM248, OR11H4, NT5C1A, EDAR, RAMP3, POLR1B, ICAM4, LZTS2, TSSK3, SAXO1, RRAGA, PAPSS2, ZNF391, TIE1, MMP1, SLC25A27, CYP39A1, LYRM2,
MTFP1, ACSF3, ALDH1A3, VWA3A, ZNF552, XPOT, MUC21, KRTAP13-3, RAB43, DTX1, FPR2, FABP5, FAM90A26, FLT3LG, NFIL3, ZNF184, PDE1C, CPAMD8, MRPS27, OR9Q1, PCDHB14, WDR90, ASCL3, FXYD4, LENG8,
TMPRSS4, ADH1B, SYNGR3, GOLGA8G, SLURP1, OR5T1, COL3A1, FBXO27, IL21R, VANGL1, NUP210L, CHST6, HSPD1, CDRT15L2, ZBTB10, LGALS9C, CNN1, HMBS, ADAM12, LAMP5, MAGEH1, SNX18, NOTUM, BICDL1, SEMA3C,
UCHL3, COMMD6, CPE, COG6, ANKS3, DNAAF8, JDP2, PCDHGB3, ARMCX5-GPRASP2, HIPK3, OR6C1, LCE3E, GOSR1, CKAP2L, SNRNP27, KLC3, CEP162, BEAN1, TET1, ZNF385C, TRNAU1AP, PPP1R2C, ANXA2, FKRP, SPRR1B,
APOBEC3B, TIAM1, GABRB2, KANK3, CALB1, TIMD4, RABGAP1, GLMN, DCC, NR1H3, SLC48A1, PRPS2, OR4N4, OR4N4C, ZNF394, ABCD3, SULT1C4, SLC22A12, KCNJ9, ANAPC4, OR1J1, DGCR6L, STAMBPL1, ASB5, CLEC9A,
COLEC10, FLNB, PRRT4, NPBWR1, ARK2N, KRT85, SNX29, NPIPB2, CD300C, ICOS, MYRIP, URI1, OPN4, MAGED2, CLEC18A, CLEC18C, TMEM59, TRIM21, FOCAD, RPS19BP1, CXCR1, TP53, IFNA8, ZKSCAN2, RPE65,
RNASEH2A, RHD, FILIP1, PRNP, CTAGE8, DCDC2, GPR15, NSD2, LARGE2, CCDC180, SH3BP2, M6PR, HAUS5, PF4V1, ISG20L2, FGF13, SRSF1, NT5DC1, OR52N2, TRPC7, RBM33-DT, GNGT1, CD274, TDRD9, ATP5MJ,
POU2AF2, CCDC54, ABCC10, LRRC4C, VN1R4, TNFAIP3, NEU3, RARS1, SCARA5, SDC3, SEH1L, SIGLEC7, NANOS3, CLDN1, NGLY1, GPR15LG, FASLG, KRTAP19-4, ERLN, CFAP144, KCNK18, DYDC2, SLC25A4, SLC5A9, TLK2,
KCNAB2, ZMPSTE24, CDH12, CACNG6, ADAM9, KRTAP9-1, BDH1, KMT5C, PDSS1, CDC42EP1, WNT5B, ZNF302, CNOT10, CARD16, TTPA, MRAP2, KRTAP17-1, PTS, ASCC1, JAG2, PIGG, ZNF721, PAIP1, HS3ST2, ELAC1,
PHACTR4, KPRP, DCAF11, GJA1, AGAP3, PGA4, PGA5, RAB5IF, CAVIN2, ADGRE2, OR4M2B, SFPQ, SMIM31, P2RX3, PTP4A1, SPACA3, YKT6, SUPT3H, CLHC1, FBXW8, CIMAP1C, STRC, FXYD7, INF2, IL26,
RABL2A, PCYT1B, CRTAM, TPRX1, CRX, LSM8, HOXB3, HOXB6, OR52E6, WWOX, CABS1, PDCD11, ATP5MK, TPD52, THSD4, PLOD1, XPNPEP2, TMEM236, FAM187B, GABRG1, VSX2, PCSK5, TXLNA, PRDM1, ZDHHC22,
ZNF343, ACTR10, SHOX2, MYEOV, DCDC2B, OR2H2, VASH2, POM121C, PDE6H, MTMR14, IKBKB, EVI5, DEFB125, FAM240A, CCKAR, BTNL3, NUDT5, P4HA2, PRSS48, IKBKE, CHMP1B, TEX101, CYP1B1, DPP8, AAMP,
PRMT3, TMEM168, OR51L1, GPC3, SHCBP1, BBS12, GLS2, RTEL1, STMN3, DAPK2, ZSWIM1, CLPTM1L, TDRD15, ROM1, MPHOSPH9, ALG5, CCDC89, TRIM64C, POMZP3, PPM1M, MUC3B, HEPHL1, OR5H6, UQCRQ, PRICKLE3,
SLC2A7, ZMAT4, ZBED4, INTS3, CLIC4, OSTC, EIF3I, PCLO, PIGS, STOML3, PDHA1, ABRACL, MRPL40, UBOX5, FASTKD5, LINC02560, CCDC182, ZNF358, SATL1, ZNF711, ADAMTS10, SLC29A3, MED31, OR2W1, AHCYL2,
CEACAM19, GLI4, HSD17B14, ADGRG3, TINF2, FOXRED1, SACK1E, ADGRA3, TP53TG5, PLEKHO2, BANF2, GPRC6A, EFCAB13, SCTR, FBXL15, NPIPB15, RBBP5, ACBD5, PLA1A, DUS2, GLOD5, ZNF460, PPM1L, TSPAN1, AKAP1,
ARL14, PIP4P1, STX1B, PLD4, CERS1, LPL, RAB2B, GTF2H3, EIF2B1, P2RY1, MECOM, CSMD3, DHRS1, NOP9, MMP8, ASIC1, CCL28, ENTPD1, KCNC1, SCPEP1, SNTA1, NRP2, TNRC6A, MRGPRE, RBM14-RBM4,
IFI35, LARP4, ASMT, SMG1, SPATA31E1, HECTD2, SOX15, ADAMTSL2, HSD17B3, DDX42, NAB1, SLC13A1, PPP1R3C, CLPTM1, SLC2A4, TTLL3, CCDC200, UQCC1, DPP9, TRAPPC2, OFD1, MXD4, TMEM128, LGMN, FAM149A,
EFCAB14, KCNH6, LYPD6B, RNF151, GTF2F2, SAXO5, ATG14, FLAD1, ALDH3A2, SDR9C7, STRIP1, TRMU, HTR3D, FBXL5, ZBED11, CD99, LOC112694756, CSF1, NDUFV1, VDAC2, ZDHHC4, WBP2NL, CLDN34, UBXN10, CCDC107,
SPANXN4, TSG101, NDUFB2, LRRFIP1, GARIN3, RPS27A, INSL3, RAB42, MOCOS, LIMK1, LRRC1, CIRBP, BABAM1, TCEAL4, SELENOV, LHPP, RBM22, WNT8B, RGPD8, CREBL2, PPEF2, ARTN, CRYGA, NELL1, CDX2,
RPL10A, GP2, ATXN1L, IFITM3, PATJ, FTMT, TANGO2, ARVCF, SLC4A1, CGREF1, WEE2, SESN1, CEP57L1, OR2G2, FAM163B, OR7E24, POU2F2, IFT172, PRKG2, HORMAD2, TSPYL6, PIWIL2, SUPV3L1, CFHR2, ACTA2,
CADM1, NUP205, DDR1, FAM177B, TPSAB1, SLC25A14, LMO7, IDNK, CNTLN, RUSC2, BPGM, NTMT1, FABP6, CHIA, SAA2-SAA4, BTBD10, EHBP1L1, NICOL1, ASGR2, GNMT, ATP2B3, TMEM100, OPRM1, MRPL37, UTP4,
SKOR2, AMPD2, PSMD8, MYCBP2, TSPAN18, CLCA4, DCAF10, GALNT11, GATAD1, ZNF446, PNRC2, ZKSCAN5, GNLY, LEO1, POLR2D, DDC, MARCKS, TMEM178A, RNF207, TMED3, PSMC1, ZNF559, ZNF559-ZNF177, CD3D, CLEC4A,
ARID3A, BRSK1, EPB42, MEN1, RGS21, GBA1, NXPE2, LILRA5, OR4D2, EXD2, CHST7, INTS6L, EXOC1L, FAM209B, CT45A7, NBPF4, FOXD4L3, SLC37A1, ERCC6L2, GGA2, ADCY10, SLC7A7, TBL3, MRPL52, MIER1,
DNAI4, HMGB1, AGRP, ISY1-RAB43, RBP7, ELSPBP1, TMEM14A, FMO3, TAS2R60, LIPN, TCEAL9, LOC107985101, CLTB, CST7, TRPV2, CDKL2, POLR3B, NIPSNAP2, PKLR, SPC24, DCLRE1B, IGFL3, PLA2G1B, AMZ1, FOXH1,
NPAP1, PPP1R16A, AKAP9, ZNF32, GTF2IRD2B, LRRN4, DGCR8, TAS2R19, ZNF605, CHFR, PKHD1L1, OR3A2, OR1R1, PRMT1, LILRB4, KXD1, HM13, PLAAT3, NICN1, PGLYRP3, LIM2, CLSTN1, TEX53, FAM227A, RTP1,
UBE2E1, AHSP, EYA2, DDN, ZNF454, VSIG2, FAM135B, ETDB, STK4, IL33, TMEM219, STS, FLG, CD164, PKIA, NDUFS3, ALDOC, G0S2, TMEM121, YJEFN3, OR2L5, FLNA, TMEM63B, PLPP6, NBPF19,
NUDC, TEAD2, TUNAR, TXNDC2, CMC1, TIMM44, UMOD, ZP2, OR4F15, SPDYE13, LDB2, PDIK1L, ZNF514, PSG8, SLC35D2, LDHC, FKBP2, CREM, KDM6B, GARRE1, NPIPA6, TMEM216, BORA, MZT1, SMIM20,
NCBP1, TSTD2, RPL3L, MBD4, INSYN2B, TMIGD3, OR2T11, ITPR1, VPS72, OASL, RETNLB, GMPPA, GCH1, ATP13A3, CLVS1, LRTM2, TOP1MT, DOK5, MSANTD1, DEFA6, UNC13C, SULT1A1, WDR88, FABP2, CAPN1,
SMIM19, YAP1, RASSF2, TRIQK, EIF4G1, HSD3B7, FBXO40, ARF1, SYNPO2, PLIN5, BCL7A, FBXO47, KLF18, NOTCH2, POLA2, IFIT2, DENR, XAF1, ZBTB16, GLB1L3, ZNF202, ACD, PPARA, NDUFAB1, VASH1,
PCDHA7, EXOSC4, ATP6AP2, LGALS13, SMCO1, UTP11, LNCOG, SPDYE14, APOBEC3A_B, PLCXD1, ADORA1, DDX43, AGK, GIT2, UQCC2, HSPB7, MS4A3, OR10K1, CEP350, GOLGA8T, GOLGA8Q, GOLGA8H, GOLGA8J, GHDC, MRPL53,
CPNE4, ETV3, HNRNPAB, TPRX2, DYNC1I2, PSMA5, TAAR2, URB1, PTN, MUC7, OR6C75, AHRR, KLHL30, GTF2H4, CTAG1A, NPIPA2, NPIPA3, MTA1, PCDHB4, GOLGA8B, CACNB2, NT5E, OR11H1, OR11H12, FCAR,
ETFRF1, ADAP2, TEFM, RABGGTB, ACAD9, SMTNL1, CDK15, MAPK13, KCNMB3, CHRNA6, MAGEA4, TAF4B, MARVELD2, FOXB1, PDE4D, INHBA, PDP2, KIR3DL3, SMARCA4, KLRG2, PPBP, DYNLT3, DDI2, MBOAT4, LDHD,
EXOC1, CUBN, LAX1, CXCL17, ARHGAP33, FURIN, ELMO3, SNIP1, MRPS34, SARS2, TULP2, RGN, BCHE, MGMT, RIPK4, GTF3C3, RCAN2, ABHD8, PHPT1, OR5A1, ERBB4, EXTL2, SLC30A7, RAB25, LYZL2,
SLC6A16, RIPOR3, GBP4, BMP8B, LRFN5, BCL2L2, MAD2L2, MGST1, SUB1, CMKLR1, ART3, EMCN, MAN2C1, BAG3, XKR8, CORO1A, DUSP14, TACR2, HIF1A, RASEF, SDE2, GLP1R, GHRHR, GH1, NPIPB11,
TAS1R3, PLCH2, KCNJ12, CTF1, CD48, CIMIP1, C8B, GGT6, TMEM156, ACSM1, PCDH11X, PCDH11Y, ARSK, SKIC3, DEFA5, GSKIP, ATG2B, BLVRB, MINDY4B, NAPEPLD, IGSF22, HDAC7, SPX, MAGEA2, ASIC3,
CSAG3, WDR70, H1-8, ZNF211, RIPOR2, P3R3URF, LNCEGFL7OS, KIFC1, CHD4, AVPR1B, CETN2, NSDHL, GPR85, MORN2, DHX57, LMO4, GPR68, RYR1, PPIL2, PTBP1, CCDC191, BAHCC1, SPZ1, RPL28, CYP3A5,
AQP8, MUSTN1, MAN2A2, IRAK2, CCDC124, SCFD2, HDX, PHACTR1, CCDC160, PRR7, SLC26A11, EXTL1, STYXL2, PAPOLG, CLCN3, NEK1, HTR4, H2AP, AP3B1, FAM47E-STBD1, FKBP11, ELAC2, PRAMEF1, ADGRE5, SAXO4,
CFHR1, PLET1, EBLN1, CCNI2, ACP4, MAGEA9B, ABCB8, RFX7, SLC2A9, CCDC61, PURB, ATMIN, EPC2, APOBEC3F, IFNG, SH3BP1, SPDYE11, SPDYE17, SPDYE12, NUMB, TP53I3, NAE1, CEP78, GLYATL1B, CASD1,
AK9, LRRC19, MSL2, IGFN1, GTF2A1, FAM228A, FCGR2C, COX5A, PPP1R11, SLC18A1, FUT5, SLC8B1, SNAP47, KAT6B, GOLGA6L2, ZNF862, CTTNBP2NL, TERF2, ANKRD61, IGFL2, CETN1, CHD1L, CD68, FXYD2, ATP5MC1,
ZNF395, LRIG2, GPT2, CCDC183, ACOX2, ARMS2, TBXAS1, ZNF549, CCDC192, CLDN25, FLRT3, TMEM151A, LY6G6F-LY6G6D, TRIM61, ATP9A, ABCF1, PSMA2, MRPL32, ARHGEF19, KRTAP22-1, SLMAP, PRLH, SPOCK3, OTOGL, PVALEF,
MOGS, MMGT1, ENDOD1, RANBP6, CCRL2, HMGA1, DOCK8, STMND1, PCDHA3, TJP2, ZNG1E, DLL1, SLC35B3, RARS2, ORC3, TSLIG3A, MAGEB10, TPRN, CSNK1G3, CRAMP1, GABRD, BMP3, ADNP2, EPS8L2, BRME1,
MPHOSPH10, IL1R2, SLC2A14, PYCR2, XRN2, TYMS, RTL1, CLMN, NT5C1B-RDH14, MED18, ZNF583, CCDC159, MSTN, NEK8, CUTA, CRYAB, ELANE, NFKBID, OR2AP1, MTBP, ITGA9, ONECUT3, RGSL1, FANCD2, DUT,
TMSB4Y, LRG1, GPR42, ANO6, STK11, GARIN6, GATA6, TRAF5, CYP20A1, SPRR1A, EFCC1, ZZEF1, CXCR2, WNK3, SORCS3, IFIT1, RSPH14, RAB36, SERPINE3, RPL37, TSC2, COPS5, XPR1, KLHL7, OR2L2,
TLR9, MICU2, TMEM8B, TUT7, SGCD, G3BP2, HIVEP1, GASK1B, CYREN, PAX8, RAD51C, LYRM1, RCSD1, CCDC86, ILDR1, SLC19A1, HIP1R, MLLT11, GABRG2, ZNF333, PIK3R4, CIB4, FSCN1, TAGLN3, TNFRSF13B
